ectopic actin fusion focus assembly
Schizosaccharomyces pombe, PomBase single-locus phenotype annotations

A cellular process phenotype in which actin fusion focus assembly takes place in one or more abnormal locations. An actin fusion focus normally forms during mating at the site where the two cells will fuse. Ectopic fusion foci often form near actin cortical patches, and may also have abnormal composition.

Identifier: FYPO:0007097
Synonyms: ectopic actin fusion focus formation; mislocalized actin fusion focus assembly
Parent terms: is a abnormal actin fusion focus assembly

Genes whose perturbation gives this phenotype (2):
- acp2 (F-actin-capping protein beta subunit acp2): acp2-R12A,Y77A (amino_acid_mutation, Not assayed or wild type, microscopy) PMID:31495586; acp2deltat (partial_amino_acid_deletion, Not assayed or wild type, microscopy) PMID:31495586; acp2delta (deletion, microscopy) PMID:31495586
- acp1 (F-actin-capping protein alpha subunit): acp1deltat (partial_amino_acid_deletion, Not assayed or wild type, microscopy) PMID:31495586; acp1delta (deletion, microscopy) PMID:31495586
